# Highly expressed in Endothelial cell lymphatic

Organism: Homo sapiens
Source: miEAA, Cellular miRNAome Highly expressed mature

microRNAs (12):
hsa-let-7a-5p hsa-miR-10a-5p hsa-miR-127-3p hsa-miR-126-5p hsa-miR-99b-5p hsa-miR-191-5p hsa-miR-21-5p hsa-miR-92a-3p hsa-miR-10b-5p hsa-miR-27a-3p hsa-miR-22-3p hsa-miR-100-5p
